Transcription factor: MXI1 (MAX interactor 1, dimerization protein)
Species: Homo sapiens
Database: ChEA3 tissue library, circulatory
Content: genes co-expressed with the factor in samples of this tissue

Co-expressed genes (300):
JMY, ZNF528, NCOA2, TRPM7, ZC3H6, EPHX2, TCP11L2, PLEKHA5, PIM1, MTURN, LRRC2, PLEKHA2, WI2-1896O14.1, PIK3R1, CBLB, KCNJ8, SLC19A2, TSPOAP1, ARHGAP10, LARGE1, RNF207, MARK3, CH17-472G23.4, ZNF558, RPL3L,
TUBE1, TBX20, RP11-648L3.1, RETREG1, LAMA2, PPFIA4, DYNC2I1, PLIN5, PAIP2B, LNPK, SLC2A4, NDRG2, PPM1A, CDK18, ABCA9, RD3L, BMPR1A, ASAH1, SLC4A3, RSPH3, ZNF91, ITGA9, SH3RF2, ZNF844, ALPK2,
TXLNB, ADSS1, CACNB2, ZNF25, KIZ, FBXL4, RBM20, ADCY5, PARM1, TFDP2, PACRG, FBXO40, LRRN1, CDC14B, GTF2IRD2B, CCDC91, KCNH2, KLHL24, SLC25A4, CRY2, GPAT3, SORBS1, HRC, RORC, AKAP19,
CLGN, BCLAF3, FBXO25, CEBPD, SMYD2, GABPB2, MYOM1, VWA8, MTUS2, ABAT, ZNF160, SLCO3A1, CKMT2, TMEM116, MYOM2, TMEM67, TENM2, CCDC127, B4GALNT3, KLHL38, PFKFB2, ART3, RBM24, CKM, TNNI3K,
RNF103, CDIN1, HIVEP2, SLC41A1, RP11-93H12.3, BNIP3L, FSD2, RP11-96A1.4, KCTD18, SPHKAP, ZNF875, ADPRHL1, RP1-206D15.5, ZRANB1, ZNF615, NR4A3, TNNI3, AUH, TNNC1, C14orf180, CTD-2183H9.7, FABP3, ADHFE1, HIF3A, SAMTOR,
CPT1B, DUSP26, KREMEN1, NR1D2, DENND1B, MYH7B, SLC8A1, PIP5K1B, WNK2, ZNF44, ABCA1, MYOZ2, SLC2A3P2, IRS2, FXYD1, TCAP, RPL7P3, TSC1, TCTN1, MEF2A, TATDN2P3, AF121897.4, UBXN2B, RP11-693N9.1, ALDH6A1,
KCNT2, ZNF548, TNS1, MITF, PRDM16, METTL6, AS3MT, C10orf71, OBSCN, ZNF141, RP11-203L2.3, USP54, ANK2, F8, PPARGC1B, TNNT2, PDZD2, ZNF577, MYH14, KDM4C, RP11-597M17.2, MLH3, CAV3, ATXN1, DHRS7C,
ABCA8, PRSS45P, PPP2R5C, MAPDA, NR3C1, HFM1, CBX7, ZDHHC17, GPR17, KIAA1614, PER3, PDE7A, VXN, LMOD2, KLHDC2, OGA, IFT38, RABGAP1L, HEMK2, STOX2, COX6A2, HHATL, ETFDH, BRAF, ASB10,
RPL21P47, SPIDR, DNAJC27, MYL3, KAT6B, CFAP61, PGAM2, DPY19L2, ESYT2, EZH1, ACOT11, IL17RD, SPEG, THAP6, RP11-56H7.2, ZNF197, PDK1, GTF2IRD2, HSPB3, DIPK1C, AC009313.2, FOXO3, ABCA6, PRSS42P, ADAMTS5,
ATP1A2, LARP7P4, TTBK2, SLC25A36, RPL5P14, ZNF549, LRRC37A15P, RP11-666A20.3, CCDC144BP, WHAMMP3, ECHDC2, MAN1A2P1, MAP4K3, RHOQ, PTGR2, LARP4P, ZNF717, GFRA1, TRIM4, ATP8A2P2, RRAGD, SLC2A5, CCDC141, CRYM, THNSL2,
BEND6, ZNF655, CLDN12, OMA1, ACE2, ZNF667, PDE4DIP, ZNF441, RP11-618N24.1, AKAP13, TMOD1, TPPP2, RP11-812D23.1, NEK1, MLIP, SNX13, ASB11, SPTB, LDHD, BCL6, ROPN1B, ARHGAP26, OR6U2P, PRELP, TPTEP1,
DMD, RNASE4, TPST2P1, ST8SIA5, RP11-437B10.1, RP11-415I12.2, HIPK3, WDR31, RP11-1081M5.3, TUBB4BP5, PNPLA7, KIAA0232, RALGAPA1, HMGCS2, SLC5A1, HMGN1P16, MYH7, ECM1P2, ZNF568, TESC, C8orf34, NIBAN1, TCEA3, NAB1, RP11-30P21.2
